# Weill-Marchesani syndrome 1

Organism: Xenopus tropicalis
Source: Alliance of Genome Resources disease annotations
Evidence codes: IEA electronic annotation

A Weill-Marchesani syndrome that has material basis in homozygous or compound heterozygous mutation in the ADAMTS10 gene on chromosome 19p13.

Associated genes (1):
- adamts10 (ADAM metallopeptidase with thrombospondin type 1 motif 10): implicated via orthology, IEA based on ADAMTS10 (Hsa)

Identifier: DOID:0061273
Synonyms: ADAMTS10-RELATED CONDITION; WMS1
Parent terms: is a Weill-Marchesani syndrome; is a autosomal recessive disease
